Organism: Danio rerio
Source: Alliance of Genome Resources disease annotations
Evidence codes: IEA electronic annotation

Associated genes (2):
- plecb (plectin b): implicated via orthology, IEA based on PLEC (Hsa)
- pleca (plectin a): implicated via orthology, IEA based on PLEC (Hsa)

Disease: autosomal recessive limb-girdle muscular dystrophy type 2Q
An autosomal recessive limb-girdle muscular dystrophy that has material basis in homozygous mutation in the PLEC1 gene.
Identifier: DOID:0110285
Synonyms: autosomal recessive limb-girdle muscular dystrophy 17; autosomal recessive limb-girdle muscular dystrophy due to plectin deficiency; LGMD2Q; LGMDR17; limb-girdle muscular dystrophy, type 2Q
Parent terms: is a autosomal recessive limb-girdle muscular dystrophy
